# hsa-miR-487b-5p

Organism: Homo sapiens
Source: DIANA-TarBase v9

Targets supported by HITS-CLIP (153):
A2M ACACA ACSL3 ADI1 AHCYL1 AKAP6 ALDH18A1 ANKRD12 AP5M1 AQR ARHGAP44 ASPNAT ATOH8 ATP6AP1 BBS7 BIRC6 BMPR2 BPNT2 BSN BZW2 CADPS2 CBL CCPG1 CDV3 CEP170
CHD2 CHD4 CLSTN3 CMPK1 CNKSR2 CNTN2 CNTNAP1 CYFIP2 DDX39A DENND1B DHPS DIRAS1 DIS3 DOCK5 DOCK9 DSEL DST ENSG00000260342 ENSG00000283782 ENSG00000285238 ENSG00000285589 ENSG00000286239 ENSG00000290180 ERMP1 EZR
FAT4 FBXO38 FMC1-LUC7L2 FSTL1 G3BP2 GFRA1 GINM1 H1-0 HDX HSP90AB1 INF2 JAG1 KALRN KLF3 KLF9 KPNB1 LAMC1 LRP1 LRRC7 LRRFIP2 LUC7L2 M6PR MAGED2 MAMDC2 MAOB
MBNL1 MDN1 MFN1 MGA MIER1 MINAR1 MRPL16 MRPL3 MSL2 MYO9A NDFIP1 NFYB NIPAL3 NOL4 NR4A1 NRP1 NSD1 OPA1 OSBPL6 PAF1 PCCA PCSK2 PDE1B PDGFRB PHACTR1
PLXNA2 POU3F2 PPP1CC PREX1 PRPF4 PSMB3 PTEN PTPN23 RAB11FIP2 RAB14 RAB6B RAD50 RASGRF1 RBFOX2 RBM33 RNF4 RPS15A SCAI SCRN1 SEC24A SEC24C SETD2 SF3B2 SHOC2 SLC6A11
SLC7A14 SMCHD1 SNX19 SPTAN1 SPTBN1 STAT4 STAU1 STX16 STX16-NPEPL1 STX1A TCF12 TJP1 TKT TMEM132B TNS1 TRIM9 TRRAP TSC1 UBE2W USP37 USP47 VPS41 WDFY1 XRCC6 ZBED6
ZFAND5 ZNF148 ZNF644
